# Aarskog syndrome

Organism: Homo sapiens
Source: DisGeNET, all sources
Class: Disease or Syndrome

Score 0.3 or more (1):
- FGD1 (FYVE, RhoGEF and PH domain containing 1)

Score 0.1 to 0.3 (12):
- SOS1 (SOS Ras/Rac guanine nucleotide exchange factor 1)
- ATR (ATR checkpoint kinase)
- KRAS (KRas proto-oncogene, GTPase)
- PTPN11 (protein tyrosine phosphatase non-receptor type 11)
- RAF1 (Raf-1 proto-oncogene, serine/threonine kinase)
- RIT1 (Ras like without CAAX 1)
- LZTR1 (leucine zipper like post translational regulator 1)
- CPAP (centrosome assembly and centriole elongation protein)
- CEP63 (centrosomal protein 63)
- MC2R (melanocortin 2 receptor)
- POMC (proopiomelanocortin)
- TSR2 (TSR2 ribosome maturation factor)

Score below 0.1, mostly text-mined (29):
MRAP, STAR, NNT, TXNRD2, RASGRF1, ARHGEF2, SLC2A4RG, CYP11A1, GLI3, MCM4, PLEK, SGPL1, FGD5, ACTB, BCL2, CDC42, CDKN1C, DECR1, GH1, MC1R, PGAM2, PGK1P1, TRG, TRGC1, AAAS,
SMOC1, FGD3, TXNRD3, TARP

UMLS: C0175701
